Organism: Homo sapiens
Source: Enrichr library lncHUB lncRNA Co-Expression
Set type: genes whose expression correlates most with the named gene across public RNA-seq samples
Resource: https://amp.pharm.mssm.edu/lnchub/

Genes (100):
AARSD1, APOC1, ARL6IP4, ATOX1, ATP5ME, AURKAIP1, C11orf98, C17orf100, C1orf50, CCDC12, CCDC167, CCDC73, CCS, CDC26, CLDND2, COMMD4, DDT, DDTL, DNAJC17, DNLZ, EDF1, ETFB, ETV2, FAM174C, FDX2,
FKBP2, FKBPL, GADD45GIP1, GEMIN7, GPATCH3, HINT2, HSCB, HSPB9, HYPK, IGFBP6, INAFM1, ISG15, ISOC2, KRTAP20-3, LAMTOR2, LBHD1, LENG1, LENG9, LSMEM2, MGMT, MPND, MPST, MROH2B, MRPL23, MRPL27,
MRPL28, MRPL52, MRPL54, MRPL55, MRPS15, MXD3, MYL5, NDUFA11, NDUFA2, NDUFA3, NDUFAF2, NDUFAF8, NDUFS6, NOSIP, NR2C2AP, OR4K5, P2RY11, PET100, PFDN6, PMFBP1, PSMB7, PSMG3, PTTG2, QPCTL, RAD9A,
RNF181, ROMO1, RPL27A, RPLP2, RPS19BP1, SAC3D1, SDHAF1, SF3B5, SNRPD2, SURF2, SWI5, TEN1, TEN1-CDK3, TIMM8A, TSLIG1, TSSC4, UQCC3, YBEY, ZFAND2B, ZNF444, ZNF524, ZNF593, ZNF784, ZNF787, ZNHIT1

Set: LINC02225
